Organism: Bos taurus
Source: Gene Ontology annotations
Aspect: molecular function
Evidence codes: IEA electronic annotation

Genes annotated directly (1):
- METTL16 (methyltransferase 16, RNA N6-adenosine): enables, IEA

GO term: U6 snRNA 3'-end binding
Binding to a U6 small nuclear RNA (U6 snRNA) at the 3' end.
Identifier: GO:0030629
Synonyms: U6 snRNA 3' end binding
Parent terms: is a U6 snRNA binding
